# age related macular degeneration 4

Organism: Mus musculus
Source: Alliance of Genome Resources disease annotations
Evidence codes: IEA electronic annotation; TAS traceable author statement

An age related macular degeneration conferred by variation in the CFH gene on chromosome 1q31.

Associated genes (2):
- Cfhr4 (complement factor H-related 4): implicated via orthology, IEA based on CFH (Hsa)
- Cfh (complement component factor h): implicated, TAS (Cfh<tm1Mbo>) PMID:23799019 | implicated via orthology, IEA based on CFH (Hsa)

Identifier: DOID:0110017
Synonyms: ARMD4
Parent terms: is a age related macular degeneration
